dbGAP Gene-Trait Associations
Organism: Homo sapiens
Source: Harmonizome
Gene-trait associations curated from genetic association studies

Fetal Hemoglobin: BCL11A
  disease cluster belonging to disease group unknown (Genetic Association Database)
Interleukin-18: BCO2, IL18
  disease cluster belonging to disease group immune (Genetic Association Database)
Colony-Forming Units Assay: MTARC1, SLC22A3
  disease cluster belonging to disease group immune (Genetic Association Database)
Brachial Artery: STN1
  disease cluster belonging to disease group cardiovascular (Genetic Association Database)
Migraine without Aura: IGLL1
  A migraine that is characterized by migraine headaches that are not accompanied by an aura. (Human Disease Ontology, DOID_12783)
Carotid Artery, Internal: ABI2
  disease cluster belonging to disease group cardiovascular (Genetic Association Database)
Cleft Palate: SH3BP4, TXNDC16, RASGRF2, ATXN3
  An orofacial cleft characterized by a fissure of the soft and/or hard palate, due to faulty fusion of the two plates of the skull that form the hard palate. (Human Disease Ontology, DOID_674)
Arrhythmias, Cardiac: ENTREP2
Jaw Abnormalities: PAK1
  any structural anomaly of the bony framework of the mouth where the teeth are held (Mammalian Phenotype Ontology, MP_0000454)
Aortic Aneurysm, Thoracic: FBN1
Lymphoma, Large B-Cell, Diffuse: CDC42BPB, POLR1D
Complement C4b-Binding Protein: C4BPB
  disease cluster belonging to disease group immune (Genetic Association Database)
Serum Amyloid A Protein: SAA1, HPS5, LDHA
  disease cluster belonging to disease group metabolic (Genetic Association Database)
Ankle Brachial Index: CDKN2B-AS1, DNAH5
  Comparison of the BLOOD PRESSURE between the BRACHIAL ARTERY and the POSTERIOR TIBIAL ARTERY. It is a predictor of PERIPHERAL ARTERIAL DISEASE.. An alternative to the ankle-brachial index. (Experimental Factor Ontology, EFO_0003912)
Drug-Induced Liver Injury: TSBP1, HLA-DQB1, MCTP2
  A spectrum of clinical liver diseases ranging from mild biochemical abnormalities to ACUTE LIVER FAILURE, caused by drugs, drug metabolites, and chemicals from the environment. (Experimental Factor Ontology, EFO_0004228)
Matrix Metalloproteinases: SLC24A3
  disease cluster belonging to disease group cardiovascular (Genetic Association Database)
Vascular Diseases: OSBPL10
gamma Glutamyltransferase: HNF1A, EXOC3L4, RORA
  disease cluster belonging to disease group metabolic (Genetic Association Database)
Vascular Endothelial Growth Factor A: ZFPM2
  disease cluster belonging to disease group cardiovascular (Genetic Association Database)
Hearing Loss: F2RL2, IQGAP2, PTPRK
  reduced ability to perceive auditory stimuli (Mammalian Phenotype Ontology, MP_0006325)
Cystic Fibrosis: AGTR2, AHRR, SLC8A3
  An autosomal recessive disease that is characterized by the buildup of thick, sticky mucus that can damage many organs. (Human Disease Ontology, DOID_1485)
Muscular Diseases: SLCO1B1
Mental Processes: PTPRO
  Conceptual functions or thinking in all its forms. (Experimental Factor Ontology, EFO_0004323)
Thyroid Neoplasms: DIRC3, NRG1
Iron-Regulatory Proteins: PCSK7, TMPRSS6, SLC17A1
  disease cluster belonging to disease group metabolic (Genetic Association Database)
Interleukin 1 Receptor Antagonist Protein: IL38
Factor VII: F7, ACBD6, ERBB4, LMX1A, SHISA2
Neurotic Disorders: GPC6, NKAIN2, MDGA2, PDE4D, FLJ45872, NXPH1
Stomach Neoplasms: PRKAA1, PLCE1, ZBTB20, CHEK2, MUC1, ZNF202
Epilepsies, Partial: ADCY9, ADGRL3, ZNF385D, PTPRD
